Aggressive NK cell leukemia
Homo sapiens, Enrichr library Rare Diseases AutoRIF ARCHS4 Predictions

Set type: genes associated with a disease
Resource: https://amp.pharm.mssm.edu/geneshot/

Genes (200):
IRF5, NOD2, CSF2RB, RASAL3, EHD1, DOK3, LITAF, RUNX3, C5AR1, PIK3AP1, CD3E, ETS1, STX11, HLA-C, IL17RA, TCIRG1, SMAP2, SP110, SELPLG, DOCK2, TLR2, SH3BP1, CSK, DPEP2, DEF6,
MYO1G, PTPRC, STK4, PARP10, PARP14, SIPA1, AP5B1, CD4, NADK, TLR8, INPP5D, MAN2B1, RHOG, CYTH4, TMC8, LYN, TRIM22, MX2, NCF1, PRKCD, ISG20, CORO1A, PIK3R5, SIGLEC9, GRK6,
SUN2, HLA-A, ADAM8, HCK, TYK2, LIMD2, CARD11, SASH3, RELB, HCLS1, RELT, OAS2, NCF1B, CD48, ARHGAP30, RIN3, STXBP2, RNF166, LSP1, APBB1IP, TNIP1, EVI2B, TNFAIP8, LCP2, TMC6,
THEMIS2, CDC42SE1, IL4R, AOAH, SECTM1, PPP1R18, CASP4, STAT6, TYMP, PILRA, PTPN6, AKNA, FGR, FGD3, CYTH1, RCSD1, MAP4K1, VAV1, CFP, MYO9B, GBP2, CCDC88B, TAGAP, LAPTM5, LGALS9,
NCF2, NCF4, PTAFR, BTN3A1, IL10RA, TGFB1, VASP, ARHGAP27, IKZF1, IRF1, NCF1C, ARAP1, ITGAL, CTSS, ARHGAP25, FMNL1, GPSM3, TAP1, JAK3, LILRB2, PPM1M, TNFRSF1B, NCKAP1L, WAS, LRRC25,
PTK2B, MYO1F, EHBP1L1, TNFRSF14, ACAP1, DENND1C, PSD4, UNC13D, TFEB, RPS6KA1, IL16, FYB1, HLA-E, DOCK8, LILRB1, NBEAL2, FERMT3, ALOX5, SYK, MPEG1, BCL3, SBNO2, STK10, ELF4, OSCAR,
TRAF3IP3, ARRB2, HLA-B, ADGRE2, CYBA, ARHGAP4, ARHGAP9, MOB3A, LILRA6, VSIR, CCR1, GRK2, IL6R, NFKB1, GMIP, RAC2, TBC1D10C, ARHGAP45, TRIM25, RASGRP2, PLCB2, WIPF1, SLC15A3, CD37, EFHD2,
PIK3CD, ADGRE5, ADCY7, SPI1, NFKB2, LILRB3, SHKBP1, CD53, RASSF5, RNF19B, PARVG, KLF13, ARHGEF1, RNF149, RIPOR2, NFAM1, ITGAX, TRAF1, MYD88, NLRC5, ICAM3, APOBR, LCP1, IRF9, PSTPIP1
